PMC2790720__F2
Homo sapiens, Harmonizome dataset PFOCR Pathway Figure Associations 2024

IRF4: Immunity. Malignancy! Therapy? (Pathway Figure Optical Character Recognition, )

Study: PMC2790720
Link: https://pfocr.wikipathways.org/figures/PMC2790720__F2.html
Set type: pathway
Association: protein-pathway associations extracted from figures in published literature
Measurement: association by literature curation

Genes (10):
- CCNC (cyclin C)
- CDK6 (cyclin dependent kinase 6)
- IRF4 (interferon regulatory factor 4)
- MYC (MYC proto-oncogene, bHLH transcription factor)
- PC (pyruvate carboxylase)
- PRDM1 (PR/SET domain 1)
- SCD (stearoyl-CoA desaturase)
- SQLE (squalene epoxidase)
- STAG2 (STAG2 cohesin complex component)
- SUB1 (SUB1 regulator of transcription)
